Organism: Homo sapiens
Source: Harmonizome dataset HPO Gene-Disease Associations
Set type: phenotype
Association: gene-phenotype associations by mapping disease genes to disease phenotypes
Measurement: association by data aggregation

Genes (19):
ABCG8 SLC2A1 HK1 ABCG5 SEC23B SLC4A1 PFKM GATA1 PKLR HBG2 PGK1 ANK1 G6PD CDAN1 CLCN7 PIEZO1 CDIN1 KLF1 ADAMTS13

Set: reticulocytosis
An elevation in the number of reticulocytes (immature erythrocytes) in the peripheral blood circulation. (Human Phenotype Ontology, HP_0001923)
Link: http://compbio.charite.de/hpoweb/showterm?id=HP:0001923
